Organism: Candida parapsilosis CDC317
Source: Gene Ontology annotations
Aspect: molecular function
Evidence codes: IEA electronic annotation

Genes annotated directly (2):
- COF1 (cofilin): enables, IEA
- WAL1 (actin-binding protein): enables, IEA

GO term: actin monomer binding
Binding to monomeric actin, also known as G-actin.
Identifier: GO:0003785
Synonyms: G actin binding
Parent terms: is a actin binding
